Organism: Homo sapiens
Source: Harmonizome dataset GO Biological Process Annotations 2025
Set type: biological process
Association: gene-biological process associations from curated gene annotations
Measurement: association by literature curation

Genes (27):
SHH PROX1 NPHP3 CCDC39 NKX2-1 CCDC40 TCF21 WNT7B VEGFA LOXL3 BMP4 PCSK5 CEBPA BAG6 RBP4 PDPN FGF7 STRA6 ABCA3 ZIC3 FGFR2 FOXF1 HECA CHI3L1 GLI2
ITGA3 DNAAF1

Gene list: respiratory tube development
The process whose specific outcome is the progression of the respiratory tube over time, from its formation to the mature structure. The respiratory tube is assumed to mean any tube in the respiratory tract. (Gene Ontology, GO_0030323)
Link: http://amigo.geneontology.org/amigo/term/GO:0030323
